Curated Gene Ontology annotations of one organism
Evidence codes: IDA direct assay; ISS sequence or structural similarity

host cell cytoplasm (cellular component, GO:0030430)
- N (Nucleoprotein): located in, ISS

virion membrane (cellular component, GO:0055036)
- HN (Hemagglutinin-neuraminidase): located in, ISS

symbiont-mediated suppression of host NF-kappaB cascade (biological process, GO:0085034)
- SH (Small hydrophobic protein): involved in, IDA PMID:28659487

GTPase activity (molecular function, GO:0003924)
- L (RNA-directed RNA polymerase L): enables, ISS

exo-alpha-sialidase activity (molecular function, GO:0004308)
- HN: enables, ISS

Organism: Mumps virus Miyahara vaccine
